ACAGCGC
Gallus gallus, miEAA, miRBase Seed family mature

microRNAs (2):
- gga-miR-460a-3p
- gga-miR-460b-3p
